Structure: enteroendocrine cell of posterior adult midgut epithelium
Species: Drosophila melanogaster
Database: Alliance of Genome Resources curated wild-type expression
Description: Enteroendocrine cell of the posterior adult midgut epithelium.
Identifier: FBbt:00110207
Parent terms: is a adult enteroendocrine cell; part of adult posterior midgut epithelium; part of adult posterior midgut

Genes expressed here (5):
- Burs (Bursicon): (adult stage, immunohistochemistry) PMID:24814146
- Lkr (Leucokinin receptor): (adult stage, in situ reporter) PMID:30457986
- msl-2 (male-specific lethal 2): (adult stage, immunohistochemistry) PMID:26887495
- pros (prospero): (adult stage, in situ reporter) PMID:26887495
- Sxl (Sex lethal): (adult stage, immunohistochemistry) PMID:26887495
